Flavobacterium johnsoniae UW101: curated Gene Ontology annotations
Source: UniProt-GOA
Evidence codes: EXP inferred from experiment; IDA direct assay; IMP mutant phenotype; IPI physical interaction; ISS sequence or structural similarity

2-oxoglutarate-dependent dioxygenase activity (molecular function, GO:0016706)
- Fjoh_3169 (L-lysine 4-hydroxylase): enables, IDA

aminopeptidase activity (molecular function, GO:0004177)
- fpaP (Proline iminopeptidase): enables, ISS

chitinase activity (molecular function, GO:0004568)
- chiA (Chitinase ChiA): enables, IDA PMID:24363341

magnesium ion binding (molecular function, GO:0000287)
- Fjoh_2168 (L-Ala-D/L-amino acid epimerase): enables, IDA PMID:22392983

phosphoglycerol geranylgeranyltransferase activity (molecular function, GO:0047294)
- Fjoh_1584 (Geranylgeranylglyceryl phosphate synthase): enables, EXP PMID:24684232

protein binding (molecular function, GO:0005515)
- tamL (Translocation and assembly module subunit TamL): enables, IPI with UniProtKB:A5FB26 PMID:40043834
- tamB (Translocation and assembly module subunit TamB): enables, IPI with UniProtKB:A5FJW8 PMID:40043834

racemase and epimerase activity (molecular function, GO:0016854)
- Fjoh_2168: enables, IDA PMID:22392983

Gram-negative-bacterium-type cell wall (cellular component, GO:0009276)
- ftsX (Cell division protein FtsX): located in, ISS

cell outer membrane (cellular component, GO:0009279)
- tamL: located in, IMP PMID:40043834

extracellular region (cellular component, GO:0005576)
- chiA: located in, IDA PMID:24363341

plasma membrane (cellular component, GO:0005886)
- ftsX: located in, ISS

Gram-negative-bacterium-type cell outer membrane assembly (biological process, GO:0043165)
- tamL: involved in, IMP PMID:40043834

cell division (biological process, GO:0051301)
- ftsX: involved in, IMP PMID:10692373

cell gliding (biological process, GO:0071976)
- sprB (SprB): involved in, IMP PMID:21421754
- gldJ (Sulfatase-modifying factor enzyme-like domain-containing protein): involved in, IMP PMID:15805509
- ftsX: involved in, IMP PMID:10692373
- gldH (Gliding motility lipoprotein GldH): involved in, IMP PMID:14594839

chitin catabolic process (biological process, GO:0006032)
- chiA: involved in, IDA PMID:24363341
- gldH: involved in, IMP PMID:14594839

peptide metabolic process (biological process, GO:0006518)
- Fjoh_2168: involved in, IDA PMID:22392983

protein insertion into membrane (biological process, GO:0051205)
- tamL: involved in, IMP PMID:40043834

protein secretion (biological process, GO:0009306)
- gldM (GldM): involved in, IMP PMID:23667240
- gldK (Sulfatase-modifying factor enzyme-like domain-containing protein): involved in, IMP PMID:23667240
- gldL (Gliding motility protein GldL-like N-terminal domain-containing protein): involved in, IMP PMID:23667240

response to virus (biological process, GO:0009615)
- ftsX: involved in, IMP PMID:10692373
